# amino acid transmembrane transporter activity

Organism: Schizosaccharomyces pombe
Source: Gene Ontology annotations
Aspect: molecular function
Evidence codes: IBA biological aspect of ancestor

Enables the transfer of amino acids from one side of a membrane to the other. Amino acids are organic molecules that contain an amino group and a carboxyl group.

Genes annotated directly: enables, IBA (13):
aat1, agp3, cat1, dip5, isp5, meu22, nrg1, per1, put4, SPBC460.01c, SPOM_SPBC1652.02, SPOM_SPBC359.01, SPOM_SPCPB1C11.02

Further genes annotated to more specific terms (21):
atg22, avt3, avt5, fnx1, fnx2, fsf1, hem25, odc1, ort1, pet801, pet802, SPOM_SPAC2E12.03C, SPOM_SPAC4C5.03, SPOM_SPBC365.16, SPOM_SPBPB10D8.01, SPOM_SPCPB1C11.03, stm1, tsp0, vba2, vsb1, ymc1

Identifier: GO:0015171
Synonyms: amino acid permease activity
Parent terms: is a transmembrane transporter activity
Child terms with annotated genes: acidic amino acid transmembrane transporter activity (2); basic amino acid transmembrane transporter activity (10); neutral L-amino acid transmembrane transporter activity (8); L-amino acid transmembrane transporter activity (15); 5-aminolevulinic acid transmembrane transporter activity (1); amino acid:monoatomic cation antiporter activity (1); S-adenosyl-L-methionine:S-adenosyl-L-homocysteine antiporter activity (2)
